Hereditary hyperuricemia
Homo sapiens, Enrichr library Rare Diseases AutoRIF ARCHS4 Predictions

Set type: genes associated with a disease
Resource: https://amp.pharm.mssm.edu/geneshot/

Genes (200):
KLF16, MAN2B1, BCL3, SELENOP, NAGLU, PNPLA6, RXRA, GPX1, TAGLN2, ICAM1, CCL15-CCL14, NUCB1, SLC15A3, CERS2, SECTM1, ACSM5, SPHK1, TWF2, GPT, TSPAN4, CLPTM1, ANPEP, CFB, SLC66A2, MAP2K3,
TNFAIP2, PCK2, HS1BP3, OGFR, SDF4, GLYCTK, GAA, NR1I2, WDR81, OAZ1, SLC38A10, AP5Z1, SLC4A2, CYP27A1, FLVCR2, TPCN1, FLII, DNM2, PLEKHO2, AGPAT2, SEPHS2, SIRPA, ZDHHC5, CREB3L3, EFHD2,
GPX4, GNB2, ASL, ANAPC2, ALDH4A1, TMEM259, GRN, RAB5C, EPHX1, SLC28A1, PPIF, TPRA1, CTDSP1, PSAP, RNF19B, PCYT2, PLAUR, RAB20, TICAM1, CD68, STXBP2, EHD1, AKT1S1, CLUH, MGAT1,
CTSZ, RER1, BCAP31, TMEM127, CYBA, PAH, TNFRSF14, KHK, NINJ1, ABCD1, ZNF865, HEXB, GAK, SQSTM1, CAPN1, TNFRSF1B, IL13RA1, ACY1, UNC93B1, PPP1R12C, TYMP, ARHGEF10L, OTC, ACAA1, CRYL1,
ACADVL, SBNO2, NR1H3, CYP4A11, RNH1, AMDHD2, C1QC, TST, RAB35, CHMP4B, CEBPB, PLCB3, DPP7, METRNL, PCK1, ITIH1, CREG1, TSPO, NAPA, PFKFB3, TMEM250, CD81, INF2, FBXW5, CLCN7,
SLC2A2, RAB1B, POR, TMEM176A, TNIP1, UPF1, PEPD, RILP, ESRRA, ACP2, MOB3C, APH1A, NFKB2, SPSB1, VASP, SLC27A4, CTSA, PRKCD, ACSL1, BSG, ISOC2, FCGRT, CAPNS1, CYP2C18, WDR1,
LAMP1, TMEM63B, UGT2B7, CYP2C9, C1QA, NELFB, TCIRG1, MOGS, NECTIN2, ZC3H12A, OSGIN1, MGAT4B, TFE3, TMBIM1, TOM1, CAPZB, GRAMD1A, MAP3K11, CXCL16, LASP1, KNG1, LRP10, MVP, PC, GRINA,
TSPAN33, NR1H4, USF2, FBRS, HGD, MAPKAPK2, FURIN, STK40, CTSD, SZRD1, PIM3, APOC1, TNFRSF1A, TRIP10, ANXA11, IER3, MAT1A, SEC16B, VNN1, PLEKHM2, SRC, IKBKG, SQOR, CYP4F2, KIAA2013
